Organism: Mus musculus
Source: miEAA, GO Annotations indirect mature

microRNAs (26):
mmu-miR-541-5p mmu-miR-1199-5p mmu-miR-3082-3p mmu-miR-19b-3p mmu-miR-301b-3p mmu-miR-546 mmu-miR-34b-5p mmu-miR-449a-5p mmu-miR-1195 mmu-miR-449b mmu-miR-10b-5p mmu-miR-1946b mmu-miR-3089-5p mmu-miR-34a-5p mmu-miR-449c-5p mmu-miR-877-5p mmu-miR-34c-5p mmu-miR-10a-5p mmu-miR-223-3p mmu-miR-876-5p mmu-miR-363-5p mmu-miR-298-5p mmu-miR-380-5p mmu-miR-1946a mmu-miR-339-5p
mmu-miR-3069-5p

microRNA set: regulation of endocytic recycling (GO:2001135)
